dense body
Xenopus tropicalis, Gene Ontology annotations

An electron dense body which may contain granules.

Identifier: GO:0097433
Parent terms: is a cellular anatomical structure; part of cytoplasm
Aspect: cellular component
Evidence codes: ISS sequence or structural similarity

Genes annotated directly (3):
- actn1 (actinin alpha 1): located in, ISS
- actb (actin, beta): located in, ISS
- actg1 (actin gamma 1): located in, ISS
